# SELENON

Organism: Homo sapiens
Source: miEAA, miRTarBase mature

microRNAs (92):
- hsa-miR-1184
- hsa-miR-1205
- hsa-miR-1207-5p
- hsa-miR-1228-5p
- hsa-miR-1233-5p
- hsa-miR-1296-3p
- hsa-miR-1301-5p
- hsa-miR-136-5p
- hsa-miR-1470
- hsa-miR-149-5p
- hsa-miR-17-3p
- hsa-miR-185-5p
- hsa-miR-193a-3p
- hsa-miR-193b-3p
- hsa-miR-2115-5p
- hsa-miR-3135a
- hsa-miR-3158-5p
- hsa-miR-3180-5p
- hsa-miR-331-3p
- hsa-miR-342-5p
- hsa-miR-3616-3p
- hsa-miR-3714
- hsa-miR-384
- hsa-miR-412-3p
- hsa-miR-423-3p
- hsa-miR-423-5p
- hsa-miR-4268
- hsa-miR-4269
- hsa-miR-4270
- hsa-miR-4293
- hsa-miR-4306
- hsa-miR-4433b-3p
- hsa-miR-4435
- hsa-miR-4441
- hsa-miR-4448
- hsa-miR-4469
- hsa-miR-4481
- hsa-miR-4506
- hsa-miR-4514
- hsa-miR-4644
- hsa-miR-4651
- hsa-miR-4659a-5p
- hsa-miR-4659b-5p
- hsa-miR-4664-5p
- hsa-miR-4667-3p
- hsa-miR-4692
- hsa-miR-4710
- hsa-miR-4742-5p
- hsa-miR-4745-5p
- hsa-miR-4763-3p
- hsa-miR-4777-5p
- hsa-miR-4779
- hsa-miR-517-5p
- hsa-miR-520a-5p
- hsa-miR-525-5p
- hsa-miR-5571-3p
- hsa-miR-5582-5p
- hsa-miR-596
- hsa-miR-608
- hsa-miR-646
- hsa-miR-6502-5p
- hsa-miR-6715b-5p
- hsa-miR-6731-5p
- hsa-miR-6737-5p
- hsa-miR-6742-5p
- hsa-miR-6747-5p
- hsa-miR-6749-3p
- hsa-miR-6754-3p
- hsa-miR-6754-5p
- hsa-miR-6756-5p
- hsa-miR-6758-5p
- hsa-miR-6760-5p
- hsa-miR-6762-5p
- hsa-miR-6766-5p
- hsa-miR-6772-3p
- hsa-miR-6778-5p
- hsa-miR-6784-5p
- hsa-miR-6802-3p
- hsa-miR-6804-5p
- hsa-miR-6808-5p
- hsa-miR-6812-5p
- hsa-miR-6819-5p
- hsa-miR-6822-3p
- hsa-miR-6837-3p
- hsa-miR-6845-5p
- hsa-miR-6856-5p
- hsa-miR-6893-5p
- hsa-miR-7854-3p
- hsa-miR-7975
- hsa-miR-8085
- hsa-miR-873-5p
- hsa-miR-940
